# ZFP14 (ZFP14 zinc finger protein)

Organism: Homo sapiens
Source: ChEA3 tissue library, skin
Content: genes co-expressed with the factor in samples of this tissue

Co-expressed genes (300):
FAM221A, LRIG2, ZNF677, FAM153B, GABPB2, ZNF431, ETFBKMT, SMIM14, CA13, GLB1L3, RPS6KA5, MYB, PCMTD1, ZBTB25, AK7, ZNF273, SLC71A3P, ZNF548, CNTNAP3B, GLCCI1, L3MBTL4, EIF4E, MANSC1, ZC2HC1A, KMT2E,
HYCC2, MTHFD2L, SPAG16, FAM153A, TRA2A, RCOR3, SPATA6L, SCAI, RP5-1000K24.2, SNIP1, CH507-9B2.9, TMEM106B, SIAH1, ZFAND6, SLC25A30, MYLK4, PPP1R2, USP32P1, ATF7IP2, ZNF345, TOGARAM2, ZNF829, TFAP2C, FAM204A, RPL23,
PSMG4, CARD8, SRRM1, EYS, PANK1, SAG, ZNF224, CA5A, MAT2B, NDUFA5, RORB, ZNF599, TNFRSF13C, CD1A, ADH4, ANKRD46, ZNG1F, KIR3DX1, CD1E, RP11-307A17.2, UVSSA, ZNF154, ZBTB43, CHPT1, KCNV1,
ZNF772, ACADL, CCL28, LINC02898, SCD5, CDC37L1, SRGAP2C, FBXW7, ZBTB18, CLCN3, RABL2A, RABGAP1L, CTD-2287O16.1, HACE1, MKRN1, USP6, RNF125, SH3BP2, ZMAT1, LDHAL6CP, REST, ZNF665, AC005251.3, CNTD1, ARHGAP12,
TM2D1, ATAD2B, ABHD18, MCF2L2, TM2D3, SLC60A2, PREPL, PGGT1B, CDC42SE2, AC025335.1, BTC, PPIL3, MAP4K5, RP11-504P24.3, EXOSC6, HNRNPH1, N4BP2L1, PSMD5, NHLRC3, YTHDC1, CLPX, TMEM168, CEP43, UNC13C, CHRNA7,
SLC15A1, RAB21, SSTR2, GIPC2, LYRM7, MPIG6B, DZANK1, RIMS2, NPY1R, TMC2, MBTD1, C11orf71, RAB1A, CLDN8, SENP7, PIAS2, HTRA4, MOB1B, STXBP3, HDIP1, SLC25A16, ALG13, EVI5, POLR2M, OR11A1,
CFAP92, ID4, COL28A1, PPP5D1P, HIPK1, ZNF550, IQANK1, FBXO3, ZNF793, MEAF6, DMAC2L, SLC22A5, CACNB2, ZNF556, RFFL, SEH1L, ZNF681, PPM1B, CCDC30, RAB14, ZNF383, EFCAB6, GABARAPL2, TRIT1, ART4,
LRRC57, ZDHHC15, SLC22A3, RAB2B, ZDHHC21, OARD1, NXNL2, SLC35A3, PDCD4, GLIPR1L2, ARGLU1, SHPRH, POU5F2, MGAT4C, YTHDC2, ZNF382, ABO, GEMIN6, ODF2L, NEBL, RGR, TPH2, ZNF891, KMO, YTHDF2,
EEF1AKMT2, TMEM212, CNOT2, RABL2B, CFAP54, KPNA5, NPFFR1, RAB40B, TAPT1, INSYN2A, CFAP69, GAN, PLEKHA1, SLC47A1, AADACL2, ARID4B, CCDC122, ASB4, KLB, CCDC152, RALYL, ASTN2, ZKSCAN3, ZNF713, ANKRD42,
PRR19, CD9, SLFN12L, OTUD1, TFDP2, STARD8, SULT1B1, CTDSPL2, FCAR, SOX6, HECA, UBE2B, RP1-278E11.3, TAF1, SMNDC1, TRAPPC3L, TMEM45A, FRK, CLEC2A, KIF21A, BKGD, BRWD3, KDM2B, ZBTB8B, LINC02210,
FAM74A4, HTN1, THUMPD1, RP11-290L7.5, CTD-2290C23.1, RP11-493E3.1, MORN3, GJA1, H3-3B, C4orf36, NAB1, PCMTD2, TRIM58, ZNF774, ZC3H8, CPEB2, GTF2IP1, RALA, SLC35E3, MRFAP1L1, MOBP, N4BP2L2, PPP4R3A, RUNDC3B, PPP6C,
FAM76B, OCLN, C5AR2, TECRL, P2RY1, PEX11B, ORC4, FAM135A, MAF, NACA4P, CARF, CRLF3, LRRC1, ZNF101, PLEKHD1, AP002962.1, AXIN2, P2RY14, MBNL2, KIF6, ARHGAP15, FSIP2, BCL11B, ZNF844, YPEL2
